Transcription factor: ZNF230 (zinc finger protein 230)
Species: Homo sapiens
Database: ChEA3 tissue library, other lower GI
Content: genes co-expressed with the factor in samples of this tissue

Co-expressed genes (300):
TRMT13, FGFR1OP2, TAS2R20, ZNF624, ZBTB6, MBLAC2, STAM2, ATG4C, TUBE1, POGLUT1, TGDS, AC008914.1, RP11-474D14.2, RP3-468K18.6, PARPBP, FAM76B, NXT2, RBM45, CTD-2623N2.3, PP2D1, ZFP69, BBS10, AC079753.4, RP3-382I10.7, CCNJ,
CCDC117, ERGIC2, CTC-493P15.2, VN1R83P, RP13-210D15.8, ELOCP19, TRIM60P18, AACSP1, SGPP1, EFCAB7, AC069282.6, RP11-30L15.4, CALM2P2, ZBTB26, TIGD7, ZDHHC17, GTF2A1, CHIC1, PSMD12, CTD-2062F14.2, ALG6, CATSPERE, PDIK1L, EIF4EP1, GOPC,
ABCA11P, EMC2, TTC14, APPL1, DDX6, RNF146, SLC25A36, TRAPPC13, AC008746.5, DIMT1, ZNF354C, ZNF781, RP11-110I1.5, ZHX1, TAF5, GTF2H2C_2, RP4-800G7.3, CCDC82, BIVM, OSTCP1, TRUB1, SAR1A, RANBP6, RP11-724O16.1, PCNP,
BCLAF1, PDE6C, TAF1A, TAS2R14, GNPDA2, IFT80, FOXD4L5, ZNF572, GOLT1B, RP11-397J20.1, ZNF443, ZNF326, IMPACT, ZBTB33, TEX30, DCAF17, ETAA1, PRPS1P2, POLI, PURB, RBM7, RP11-526D8.11, CTD-2561J22.2, MICU2, TMX3,
SNRNP48, IGIP, PPP6C, COPS2, TRAPPC6B, LRRC39, ERI1, MANEA, CHORDC1, PPP4R1L, CBR4, MTX3, BMI1, ZNF92, PEX3, EIF3EP1, TMEM167A, SFPQ, NOXRED1, BNIP3P17, MYSM1, UFM1, BIRC2, RP11-686D22.3, MTMR7,
SIRT1, ARL6, GPR135, ZNF107, POT1, ORMDL1, AC007000.10, LYSMD3, IMPG1, SYCP2, MIER1, TRIM23, SCOC, NUFIP2, SIKE1, FPGT, FAM199X, TAS2R10, NFYB, TLCD4-RWDD3, SPCS3, BCAS2, IKZF5, VAMP4, CEP85L,
RP11-192M23.1, RNFT1, ZNF420, RCHY1, SYNCRIP, RP11-611L7.2, ZNF770, RP11-255H23.5, PAIP1P1, LONRF1, PPP1CB, PHEX, CNEP1R1, IPO7, ZNF449, RP11-603J24.9, SUV39H2, RP11-488L18.4, LRRC70, ZMYM5, UBE2W, CARNMT1, SLC68A2P, SMIM13, VN1R81P,
FBXO3, FAR1, CTAGE7P, CGGBP1, ZNF24, SPIN3, KLHDC1, VPS26A, PRPF40A, TRNT1, RP11-258C19.4, CBFB, B3GALNT1, ZNF510, FMR1, ZNF680, RWDD4, MINDY3, USP1, SOCS4, RP11-517P14.7, LRRC40, ZNF670, FBXO11, RP11-835E18.4,
CRYZP1, NAALAD2, ZNF25, RCOR3, TMEM263, RP11-242D8.2, KIAA1586, QKI, ZRANB2, PMP2, ZNF181, RP11-64D22.1, ARL13A, PCMTD1, RP11-536L3.4, PMS1, EPM2AIP1, UBE2K, MTFR1, ZNF350, TBC1D15, ZNF182, SRSF10, RP11-562I5.2, GOLGA8J,
RP11-562I5.1, PTAR1, SMC6, ZFP2, ZNF726, RBAK, RP11-586E1.1, FCF1P2, RIOK2, RIMOC1, GLMN, USPL1, PPP2R5E, INSL4, WDR35, THOC1, DNAJB14, TIPRL, UBE2D1, ZBED8, ARFIP1, LARP4, RP11-326C3.16, METTL4, MIS12,
RP11-382D8.3, ERVFRD-3, MBTD1, ZNF878, NR2C1, CTD-2331H12.5, RP11-678L1.1, CMTR2, PCMTD2, ZNF204P, RP11-573M3.3, UBA5, ELMOD2, TRMT1L, ZNF334, SEPTIN14, ZNF253, CDC42, MAGOH2P, G2E3, IQCB1, C18orf54, CDC27, RAB28, PRPF39,
SPATA2P1, SMARCAD1, UHMK1, ZNF117, DPY19L2P1, YWHAZP4, ZXDB, ZBTB11, DCD, RP11-210N13.1, MSANTD2, ZNF441, ZNF491, SLC25A40, GPR180, NDFIP1, HAUS6, MAP3K2, SLC22A16, RP11-458F8.1, TIA1, PHF6, MSH4, LZTFL1, FANCL
